Organism: Danio rerio
Source: Gene Ontology annotations
Aspect: biological process
Evidence codes: ISS sequence or structural similarity

Genes annotated directly (2):
- nbn (nibrin): involved in, ISS
- primpol (primase and polymerase (DNA-directed)): involved in, ISS

GO term: R-loop processing
A DNA metabolic process that results in the disassembly of R-loops. R-loops are three-stranded nucleic acid structures consisitng of an RNA:DNA heteroduplex and a looped-out non-template strand. Aberrant formation and persistence of R-loops block transcription elongation and cause DNA damage. Mechanisms that resolve R-loops are essential for genome stability.
Identifier: GO:0062176
Synonyms: R-loop disassembly
Parent terms: is a chromatin remodeling
